GO term: leukocyte activation
Species: Macaca mulatta
Database: Gene Ontology annotations
Description: A change in morphology and behavior of a leukocyte resulting from exposure to a specific antigen, mitogen, cytokine, cellular ligand, or soluble factor.
Identifier: GO:0045321
Synonyms: immune cell activation; leucocyte activation
Parent terms: is a cell activation; is a immune system process
Child terms with annotated genes: leukocyte activation involved in inflammatory response (14); plasmacytoid dendritic cell activation (2); myeloid leukocyte activation (87); leukocyte activation involved in immune response (115); lymphocyte activation (260)
Aspect: biological process
Further genes annotated only to more specific terms: 328
Evidence codes: IEA electronic annotation

Genes annotated directly: involved in, IEA (8):
- CLEC7A (C-type lectin domain containing 7A)
- IFNB1 (interferon beta 1)
- TLR4 (toll like receptor 4)
- SLAMF1 (signaling lymphocytic activation molecule family member 1)
- KIT (KIT proto-oncogene, receptor tyrosine kinase)
- CD48 (CD48 molecule)
- PREX1 (phosphatidylinositol-3,4,5-trisphosphate dependent Rac exchange factor 1)
- RASGRP1 (RAS guanyl releasing protein 1)
